Organism: Homo sapiens
Source: Harmonizome dataset CTD Gene-Chemical Interactions
Set type: chemical
Association: gene-chemical associations by manual literature curation
Measurement: association by literature curation

Genes (12):
ABCC1 CD59 CRYAB CRYZ HSPB1 MAPK6 NOS2 NQO1 PIGA PTGS2 RELA TP53

Gene set: 4-Nitroquinoline-1-oxide
A quinoline N-oxide carrying a nitro substituent at position 4. (Chemical Entities of Biological Interest Ontology, CHEBI_16907)
Link: http://ctdbase.org/detail.go?type=chem&acc=D015112
